regulation of membrane depolarization
Drosophila melanogaster, Gene Ontology annotations

Any process that modulates the rate, frequency or extent of membrane depolarization. Membrane depolarization is the process in which membrane potential changes in the depolarizing direction from the resting potential, usually from negative to positive.

Identifier: GO:0003254
Parent terms: is a regulation of membrane potential; is a regulation of cellular process
Regulates: regulates membrane depolarization
Child terms with annotated genes: regulation of mitochondrial depolarization (2)
Aspect: biological process
Evidence codes: IBA biological aspect of ancestor; IMP mutant phenotype

Genes annotated directly (2):
- Ih (I[[h]] channel): involved in, IBA
- shakB (shaking B): involved in, IMP PMID:19084406

Further genes annotated to more specific terms (2):
- Dref (DNA replication-related element factor)
- sesB (stress-sensitive B)
